plus-end-directed microtubule motor activity
Saccharomyces cerevisiae S288C, Gene Ontology annotations

A motor activity that generates movement along a microtubule toward the plus end, driven by ATP hydrolysis.

Identifier: GO:0008574
Synonyms: ATP-dependent microtubule motor activity, plus-end-directed; ATP-dependent plus-end-directed microtubule motor activity; microtubule motor activity, plus-end-directed; plus-end-directed ATP-dependent microtubule motor activity
Parent terms: is a microtubule motor activity
Aspect: molecular function
Evidence codes: IBA biological aspect of ancestor; IDA direct assay; IEA electronic annotation; IGI genetic interaction; IMP mutant phenotype

Genes annotated directly (7):
- CIN8 (kinesin motor protein CIN8): enables, IDA PMID:21350123; IBA
- DYN2 (dynein light chain): contributes to, IMP PMID:21633107; IGI with PAC11 PMID:23761070; IMP PMID:23761070
- KIP1 (Kip1p): enables, IBA
- KIP2 (Kip2p): enables, IGI with KAR3 PMID:15177030; IMP PMID:15177030; IGI with BIM1, TUB1 PMID:18411245
- KIP3 (tubulin-dependent ATPase KIP3): enables, IDA PMID:16906145; IDA PMID:16906148; IBA; IEA
- PAC11 (dynein intermediate chain): contributes to, IMP PMID:15642746; IGI with DYN2 PMID:23761070
- SMY1 (Smy1p): enables, IBA
